Disease: brain small vessel disease 4
Species: Homo sapiens
Database: Rat Genome Database disease ontology annotations
Description: A brain small vessel disease characterized by schemic and/or hemorrhagic events in the brain that result in neurologic symptoms and deficits, progressive movement disorders, gait abnormalities, dysarthria, and cognitive decline that has material basis in homozygous or compound heterozygous mutation in the NIT1 gene on chromosome 1q23.
Identifier: DOID:0061234
Synonyms: BSVD4
Parent terms: is a autosomal recessive disease; is a brain small vessel disease
Evidence codes: IAGP association of genotype and phenotype

Genes annotated directly (1):
- NIT1 (nitrilase 1): IAGP from ClinVar; IAGP from OMIM
